Idiopathic Basal Ganglia Calcification 1
Rattus norvegicus, Rat Genome Database disease ontology annotations

Familial idiopathic basal ganglia calcification (IBGC) is characterized by bilateral basal ganglia calcification and has been associated with a variety of neurologic, cognitive, and psychiatric abnormalities. However, some affected individuals may be clinically asymptomatic. (OMIM)

Identifier: DOID:9007546
Synonyms: adult-onset idiopathic nonarteriosclerotic cerebral calcification; bilateral striopallidodentate calcinosis; BSPDC; Cerebrovascular ferrocalcinosis; Familial idiopathic basal ganglia calcification; Fibgc
Parent terms: is a basal ganglia calcification; is a neurodegenerative disease
Evidence codes: ISO sequence orthology

Genes annotated directly (4):
- Pdgfrb (platelet derived growth factor receptor beta): ISO from CTD; ISO from ClinVar PMID:25741868
- Duox2 (dual oxidase 2): ISO from ClinVar
- Pdgfb (platelet derived growth factor subunit B): ISO from CTD PMID:23913003; ISO from ClinVar PMID:25741868
- Slc20a2 (solute carrier family 20 member 2): ISO from OMIM; ISO from ClinVar PMID:16199547; ISO from CTD PMID:22327515

Genes annotated directly: ISO from CTD (4):
- Jam2 (junctional adhesion molecule 2)
- Myorg (myogenesis regulating glycosidase)
- Naa60 (N(alpha)-acetyltransferase 60, NatF catalytic subunit)
- Xpr1 (xenotropic and polytropic retrovirus receptor 1)
